Organism: Arabidopsis thaliana
Source: Gene Ontology annotations
Aspect: molecular function
Evidence codes: IDA direct assay; IEA electronic annotation; ISS sequence or structural similarity

Genes annotated directly (6):
- PRMT10 (protein arginine methyltransferase 10): enables, IDA PMID:18007657; IEA
- PRMT11 (arginine methyltransferase 11): enables, IEA
- PRMT3 (protein arginine methyltransferase 3): enables, IEA; ISS
- PRMT4A (protein arginine methyltransferase 4A): enables, IDA PMID:18660432; IEA
- PRMT4B (protein arginine methyltransferase 4B): enables, IDA PMID:18660432; IEA; ISS
- SKB1 (SHK1 binding protein 1): enables, IEA

GO term: protein-arginine omega-N asymmetric methyltransferase activity
Catalysis of the addition of a second methyl group to methylated peptidyl-arginine. Methylation is on the same terminal nitrogen (omega nitrogen) residue that was previously methylated, resulting in asymmetrical peptidyl-N(omega),N(omega)-dimethylated arginine residues.
Identifier: GO:0035242
Synonyms: protein arginine omega-N asymmetric methylase activity; protein arginine omega-N asymmetric methyltransferase activity
Parent terms: is a protein-arginine N-methyltransferase activity
